Relations of Homo sapiens HPGD in MSigDB transcription factor motif sets, through Pathway Commons

HPGD has its expression controlled by HNF4A; MEF2A; NF1; SP1; TCF3; VSX1.